increased protein phosphorylation during cellular response to hydroxyurea
Schizosaccharomyces pombe, PomBase single-locus phenotype annotations

A cellular process phenotype observed in the vegetative growth phase of the life cycle in which the phosphorylation of one or more specific proteins, or of specific protein sites, occurs to a greater extent than normal during a cellular response to hydroxyurea.

Identifier: FYPO:0002096
Synonyms: increased protein phosphorylation during cellular response to HU; increased protein phosphorylation during cellular response to hydroxyurea during vegetative growth
Parent terms: is a increased protein phosphorylation during vegetative growth

Genes whose perturbation gives this phenotype (7):
- tel2 (TTT co-chaperone complex LRR repeat subunit Tel2): tel2+ (wild_type, Knockdown, Western blot assay) PMID:17189249
- chk1 (protein kinase Chk1): chk1::ura4+ (disruption, Not assayed or wild type, Enzyme assay data) PMID:9572736
- mrc1 (claspin): mrc1delta (deletion, Western blot assay) PMID:11715017; mrc1-TQ (amino_acid_mutation, Not assayed or wild type, Western blot assay) PMID:16618806; mrc1-TQ (amino_acid_mutation, Not assayed or wild type, Western blot assay) PMID:26746798
- cdc13 (G2/M B-type cyclin Cdc13): cdc13+ (wild_type, Knockdown, Western blot assay) PMID:12093738
- cds1 (replication checkpoint kinase cds1): cds1delta (deletion, Western blot assay) PMID:16618806; cds1delta (deletion, Western blot assay) PMID:10559981; cds1delta (deletion, Western blot assay) PMID:15155581; 1 more
- ssb1 (DNA replication factor A subunit Ssb1): ssb1-R339H (amino_acid_mutation, Not assayed or wild type, Western blot assay) PMID:37200372; ssb1-G78E (amino_acid_mutation, Not assayed or wild type, Western blot assay) PMID:37200372
- rad17 (RFC-like checkpoint protein Rad17): rad17delta (deletion, Western blot assay) PMID:10559981
